# syndactyly type 3

Organism: Mus musculus
Source: Alliance of Genome Resources disease annotations
Evidence codes: IEA electronic annotation

A syndactyly characterized by complete and bilateral syndactyly between the 4th and 5th fingers that has material basis in heterozygous mutation in the GJA1 gene on chromosome 6q22.31.

Associated genes (1):
- Gja1 (gap junction protein, alpha 1): implicated via orthology, IEA based on GJA1 (Hsa)

Identifier: DOID:0111817
Synonyms: familial syndactyly type 3; Ring and little finger syndactyly; ringand little finger syndactyly; SDTY3; syndactyly of fingers 4 and 5; Syndactyly of fingers four and five
Parent terms: is a autosomal dominant disease; is a syndactyly
